Hyperseborrhea in Acne Vulgaris
Homo sapiens, Enrichr library Elsevier Pathway Collection

Set type: genes taking part in a curated pathway
Resource: http://www.transgene.ru/disease-pathways/

Genes (29):
GNAS, PPARA, GH1, IGF1, FGFR2, MC1R, FOXO1, GRB2, PIK3R1, NR1H2, FGF10, AKT1, IGF1R, SREBF1, PTEN, LDLR, FRS2, INS, PDPK1, PPARG, MC5R, IRS2, INSR, SLC27A4, FGF7,
POMC, NR1H3, IRS1, CREB1
